# PD174715

Organism: Homo sapiens
Source: Probes & Drugs

Targets (5):
- CYP2C9 (cytochrome P450 family 2 subfamily C member 9): biochemical pActivity 5.27
- SLC6A3 (solute carrier family 6 member 3): cellular pActivity 5.84
- CYP3A4 (cytochrome P450 family 3 subfamily A member 4): biochemical pActivity 5.37
- GRM5 (glutamate metabotropic receptor 5): cellular pActivity 8.49
- CYP1A2 (cytochrome P450 family 1 subfamily A member 2): biochemical pActivity 6.7
